microRNA set: NONHSAG039624
Species: Homo sapiens
Database: miEAA, NPInter precursor

microRNAs (1):
hsa-mir-6807
